CRLS1 (Homo sapiens): relations recorded in MSigDB transcription factor motif sets

CRLS1 has its expression controlled by ATF3; CEBPA; E2F1; GATA1; LEF1; LMO2; NFE2L1; TCF3; ZHX2.